Organism: Homo sapiens
Source: Enrichr library ARCHS4 TFs Coexp
Set type: genes whose expression correlates most with the named gene across public RNA-seq samples
Resource: http://amp.pharm.mssm.edu/archs4

Genes (299):
AC005943.2, AC016292.3, ACO2, ADISSP, ADRM1, AHCY, AKT1S1, ALDOA, ALKBH5, ALYREF, AP1B1, AP1S1, AP2M1, AP3D1, APH1A, ARF1, ARHGDIA, ATAD3A, ATG9A, AURKAIP1, B4GALT2, BAX, BCAR1, BOP1, BSG,
C1QTNF12, CARM1, CCAR2, CCDC86, CCT3, CCT7, CDC34, CDC37, CDK16, CENPB, CHERP, CHTF8, CLPTM1, CLTB, CNOT3, COPE, CORO1B, CPTP, CTB-50L17.10, CTDNEP1, CTU2, CYC1, CYP4F23P, DAZAP1, DDX54,
DEXI, DHX37, DNAJC11, DUS1L, DVL1, DVL2, DYNC2I2, E2F4, ECSIT, EEF2, EEFSEC, EIF3B, EIF3C, EIF3G, EIF4EBP1, EIF4G1, EIF4H, EIF5A, EMD, EPHB4, ERF, ESRRA, FARSA, FASTK, FBXL19,
FBXW5, FGFRL1, FLII, FMC1-LUC7L2, FPGS, GANAB, GAPDH, GCN1, GIPC1, GJD3, GNB2, GOT2, GPS1, GPX4, GTF3C1, GTPBP6, H2AX, HACL2, HCFC1, HDGF, HDLBP, HGH1, HNRNPAB, HNRNPL, HSF1,
HYAL3, IARS2, IFRD2, ILRUN, IMPDH2, INTS1, IPO4, IRAK1, IRF2BP1, ISOC2, KEAP1, KHSRP, KIAA2013, KIF1C, KLF16, LETM1P2, LMNB2, LRFN4, LZTS2, MACROD1, MAP2K2, MAZ, MBD3, MCM2, MDH2,
MED16, MEN1, MFN2, MGAT4B, MLF2, MLST8, MOGS, MRPL12, MRPL28, MRPL37, MRPL4, MRPL41, MRPS2, MRPS34, MYBBP1A, MYBL2, MYO1C, NACC1, NCLN, NELFB, NF1P7, NFE2L1, NME2, NME4, NOC2L,
NPM3, NR2F6, NT5DC2, NUCB1, NUP188, OGDH, P4HB, PACSIN3, PCYT2, PDAP1, PES1, PGAM1, PGM1, PGPEP1L, PHB1, PHB2, PKM, PKN1, PKN3, POLD1, POLD2, POLDIP2, POLR2E, POLRMT, PPM1G,
PPP1R14B, PRCC, PRELID1, PRKCSH, PRMT1, PRMT5, PRPF19, PRPF6, PRRC2A, PSMD2, PSMD3, PSMD8, PTBP1, PTGES2, PTPA, PUF60, PYCR1, RAB1B, RABL6, RAD23A, RAVER1, RBM42, RBMS1P1, RCC1, RCC1L,
RECQL4, REPIN1, RNF40, RNPS1, RPL18, RPL29, RPL8, RPS2, RPS2P5, RPS6KA4, RPUSD1, RRP9, SAPCD2, SART1, SCAF1, SCAP, SCRIB, SCYL1, SDF4, SEC61A1, SENP3, SGTA, SHMT2, SIGMAR1, SLC1A5,
SLC25A1, SLC25A10, SLC25A6, SLC27A4, SLC2A4RG, SLC35B2, SLC39A7, SLC4A2, SLC52A2, SMARCD2, SMG5, SMPD4, SND1, SNRPA, SNRPB, SPINDOC, SPR, SRM, SSNA1, SSRP1, STIP1, STK25, STRN4, STUB1, SURF4,
SZRD1, TAF6, TCOF1, TEAD4, THOP1, TKT, TMEM109, TMEM201, TMEM214, TMEM250, TOMM40, TRAF7, TRAJ33, TRAP1, TRBV12-4, TRIM28, TRIP10, TRIP6, TRMT2A, TRMT61A, TSPAN17, TTLL12, TUBB4B, TUBGCP2, TUFM,
U2AF2, UBE2M, UBE2S, UPF1, UQCRC1, URM1, USP19, USP5, VARS1, VDAC1, WDR18, WDR4, WDR46, WDR5, XAB2, YIF1A, YKT6, ZNF282, ZNF598, ZNF672, ZNF768, ZNF777, ZNF787, ZNF865

Gene set: THAP4 human tf ARCHS4 coexpression
